Phenotype: Recurrent bacterial vaginosis
Species: Homo sapiens
Database: Human Phenotype Ontology gene annotations
Description: Repeated symptomatic episodes of inflammation of the vagina that can result from a spectrum of conditions that cause vaginal and sometimes vulvar symptoms, such as itching, burning, irritation, odor, and vaginal discharge.
Identifier: HP:0030683
Synonyms: Vaginitis
Parent terms: is a Abnormal vagina morphology; is a Increased inflammatory response

Genes with this phenotype in their diseases (1):
- IKZF2 (IKAROS family zinc finger 2): immunodysregulation with variable immunodeficiency and autoimmunity (OMIM:621233, 1/1)
